Organism: Homo sapiens
Source: Harmonizome dataset DGIdb Drug Targets 2026
Set type: drug
Association: protein-drug associations by data aggregation and curation
Measurement: association by data aggregation

Genes (1):
CRYGD

Gene set: DOXAPRAM
A member of the class of pyrrolidin-2-ones that is N-ethylpyrrolidin-2-one in which both of the hydrogens at the 3 position (adjacent to the carbonyl group) are substituted by phenyl groups, and one of the hydrogens at the 4 position is substituted by a 2-(morpholin-4-yl)ethyl group. A central and respiratory stimulant with a brief duration of action, it is used (generally as the hydrochloride or the hydrochloride hydrate) as a temporary treatment of acute respiratory failure, particularly when superimposed on chronic obstructive pulmonary disease, and of postoperative respiratory depression. It has also been used for treatment of postoperative shivering. (Chemical Entities of Biological Interest Ontology, CHEBI_681848)
Link: https://dgidb.org/results?searchType=drug&searchTerms=DOXAPRAM
